GO0031683 g protein beta gamma subunit complex binding
Homo sapiens, miEAA, miRWalk GO mature

microRNAs (35):
- hsa-let-7b-5p
- hsa-miR-1-3p
- hsa-miR-100-5p
- hsa-miR-10a-5p
- hsa-miR-124-3p
- hsa-miR-128-3p
- hsa-miR-142-3p
- hsa-miR-148b-3p
- hsa-miR-149-5p
- hsa-miR-155-5p
- hsa-miR-16-5p
- hsa-miR-17-5p
- hsa-miR-181a-5p
- hsa-miR-186-5p
- hsa-miR-18a-3p
- hsa-miR-21-5p
- hsa-miR-23b-3p
- hsa-miR-26b-5p
- hsa-miR-30a-5p
- hsa-miR-30b-5p
- hsa-miR-30d-5p
- hsa-miR-30e-5p
- hsa-miR-320a-3p
- hsa-miR-320b
- hsa-miR-324-3p
- hsa-miR-331-3p
- hsa-miR-335-5p
- hsa-miR-615-3p
- hsa-miR-877-3p
- hsa-miR-9-5p
- hsa-miR-92b-3p
- hsa-miR-93-5p
- hsa-miR-935
- hsa-miR-98-5p
- hsa-miR-99a-5p
